Organism: Mus musculus
Source: Mouse Genome Informatics, Mammalian Phenotype annotations of single-gene genotypes

Genes whose perturbation gives this phenotype (7):
- Atp2a3 (ATPase, Ca++ transporting, ubiquitous): Atp2a3<tm1Ges>/Atp2a3<tm1Ges> PMID:9374548
- Hmox2 (heme oxygenase 2): Hmox2<tm1Poss>/Hmox2<tm1Poss> PMID:10677545
- Kcnj11 (potassium inwardly rectifying channel, subfamily J, member 11): Kcnj11<tm1Sse>/Kcnj11<tm1Sse> PMID:11029282
- Mtmr14 (myotubularin related protein 14): Mtmr14<tm1Ckq>/Mtmr14<tm1Ckq> PMID:19465920
- Mylk (myosin, light polypeptide kinase): Mylk<tm1Avs>/Mylk<tm1Avs> PMID:16461919
- Nos1 (nitric oxide synthase 1, neuronal): Nos1<tm1Plh>/Nos1<tm1Plh> PMID:10444441
- Tnnt1 (troponin T1, skeletal, slow): Tnnt1<tm1Jin>/Tnnt1<tm1Jin> PMID:24445317; Tnnt1<tm1.2Jin>/Tnnt1<tm1.2Jin> PMID:24445317

Further genes annotated to more specific terms (55):
- Apoe (apolipoprotein E)
- Ar (androgen receptor)
- Atp2a1 (ATPase, Ca++ transporting, cardiac muscle, fast twitch 1)
- Atp2a2 (ATPase, Ca++ transporting, cardiac muscle, slow twitch 2)
- Casq1 (calsequestrin 1)
- Cfh (complement component factor h)
- Clcn1 (chloride channel, voltage-sensitive 1)
- Col19a1 (collagen, type XIX, alpha 1)
- Csrp3 (cysteine and glycine-rich protein 3)
- Ddr2 (discoidin domain receptor family, member 2)
- Des (desmin)
- Dmd (dystrophin, muscular dystrophy)
- Dnm1l (dynamin 1-like)
- Dusp8 (dual specificity phosphatase 8)
- Fgf2 (fibroblast growth factor 2)
- Glrx3 (glutaredoxin 3)
- Hprt1 (hypoxanthine phosphoribosyltransferase 1)
- Hrc (histidine rich calcium binding protein)
- Idua (iduronidase, alpha-L)
- Irag1 (inositol 1,4,5-triphosphate receptor associated 1)
- Itgb3 (integrin beta 3)
- Kbtbd13 (kelch repeat and BTB (POZ) domain containing 13)
- Kcne4 (potassium voltage-gated channel, Isk-related subfamily, gene 4)
- Kcnma1 (potassium large conductance calcium-activated channel, subfamily M, alpha member 1)
- Limch1 (LIM and calponin homology domains 1)
- Mbnl2 (muscleblind like splicing factor 2)
- Micu2 (mitochondrial calcium uptake 2)
- Mybpc2 (myosin binding protein C, fast-type)
- Mybpc3 (myosin binding protein C, cardiac)
- Myh6 (myosin, heavy polypeptide 6, cardiac muscle, alpha)
- myol
- Mypn (myopalladin)
- Ndufs6 (NADH:ubiquinone oxidoreductase core subunit S6)
- Nebl (nebulette)
- Nos3 (nitric oxide synthase 3, endothelial cell)
- Npr2 (natriuretic peptide receptor 2)
- Olr1 (oxidized low density lipoprotein (lectin-like) receptor 1)
- Pik3cg (phosphatidylinositol-4,5-bisphosphate 3-kinase catalytic subunit gamma)
- Pkn1 (protein kinase N1)
- Pln (phospholamban)
- Prkg1 (protein kinase, cGMP-dependent, type I)
- Rxrg (retinoid X receptor gamma)
- Ryr1 (ryanodine receptor 1, skeletal muscle)
- Scn4a (sodium channel, voltage-gated, type IV, alpha)
- Scn8a (sodium channel, voltage-gated, type VIII, alpha)
- Slc8a1 (solute carrier family 8 (sodium/calcium exchanger), member 1)
- Smarcd3 (SWI/SNF related BAF chromatin remodeling complex subunit D3)
- Srl (sarcalumenin)
- Stim1 (stromal interaction molecule 1)
- Strit1 (small transmembrane regulator of ion transport 1)
- Tardbp (TAR DNA binding protein)
- Terc (telomerase RNA component)
- Timp3 (tissue inhibitor of metalloproteinase 3)
- Tnnc1 (troponin C, cardiac/slow skeletal)
- Vegfa (vascular endothelial growth factor A)

Phenotype: abnormal muscle relaxation
altered ability of the muscle to lengthen following contractions
Identifier: MP:0004036
Parent terms: is a abnormal muscle physiology
Child terms with annotated genes: impaired muscle relaxation (28); increased muscle relaxation (5); abnormal cardiac muscle relaxation (32)
